foregut morphogenesis (GO:0007440)
Mus musculus, miEAA, GO Annotations indirect mature

microRNAs (8):
mmu-miR-139-5p, mmu-miR-146a-3p, mmu-miR-146a-5p, mmu-miR-146b-5p, mmu-miR-34a-3p, mmu-miR-34a-5p, mmu-miR-34c-5p, mmu-miR-380-3p
